# Lipopolysaccharides

Organism: Homo sapiens
Source: Harmonizome dataset CTD Gene-Chemical Interactions
Set type: chemical
Association: gene-chemical associations by manual literature curation
Measurement: association by literature curation

Genes (582):
ABCB11, ABCB4, ABCC1, ABCC2, ABCG1, ABTB3, ACACA, ACKR1, ACO1, ACVR1B, ADAMTS13, ADAMTS17, ADIPOQ, ADIPOR1, ADIPOR2, ADM, ADORA2A, ADRB2, AGER, AGT, AGTR2, AHR, AIF1, AKR1B1, AKT1,
ALB, ALDH1A1, ALOX5, ANAPC7, ANXA1, ANXA4, AP1B1, AP2A1, APCS, APOA1, APOM, APP, AQP1, AQP4, ARG1, ARHGEF2, ARL10, ARL16, ARVCF, ATF2, ATF4, ATF6, ATG5, ATG7, BACH2,
BAD, BAG3, BANK1, BAX, BCL2, BCL2L1, BCL6, BCOR, BDKRB1, BECN1, BID, BIRC3, BMP6, BNIP3, BRAF, C3, CADPS2, CALCA, CALCR, CANT1, CAPN1, CAPN2, CARD10, CARTPT, CASP1,
CASP3, CASP4, CASP6, CASP7, CASP8, CASP9, CAT, CAV1, CCDC137, CCL11, CCL2, CCL22, CCL3, CCL4, CCL5, CCL7, CCN2, CCR6, CD14, CD1A, CD40, CD69, CD80, CD83, CD86,
CDH12, CDH13, CDKN1B, CDX2, CEBPA, CEBPB, CEBPG, CES1, CES2, CFLAR, CFP, CGB3, CHUK, CKM, CLDN1, CLDN18, CLIC6, CLSTN2, CLTB, CNGA2, CNR1, CNR2, CNTF, COL1A1, CPEB1,
CREB1, CREBBP, CRH, CRHR1, CRP, CSF1, CSF1R, CSF2, CSF3, CTH, CTNNB1, CTNND1, CTSB, CTSK, CXCL1, CXCL10, CXCL16, CXCL2, CXCL8, CXCL9, CXCR1, CXCR2, CXCR4, CYBA, CYBB,
CYCS, CYP11A1, CYP17A1, CYP19A1, CYP1A1, CYP1A2, CYP2A13, CYP2E1, CYP3A4, CYP46A1, DDIT3, DDX54, DEFB4A, DIO2, DUSP1, DUSP4, E2F1, E2F8, EGF, EGFR, EGR1, EHBP1L1, EIF2A, EIF2AK3, EIF4E,
ELANE, ELAVL1, ENTPD1, EPHX2, EPO, EPOR, ERBB4, ESR1, F2, F2RL1, F3, FAAH, FABP4, FGA, FGF7, FGF9, FKBP5, FN1, FOS, FOSL1, FOXA2, FOXO3, FSHB, FTH1, GATA2,
GCH1, GDNF, GFAP, GHRL, GJD4, GLI1, GLUL, GNAI2, GNAI3, GOT1, GPT, GPX1, GRPEL2, GSK3B, GSR, GSTP1, GUCY1A1, GUCY1B1, GUSB, H4C16, HBEGF, HGS, HIF1A, HIGD2A, HMGB1,
HMOX1, HNF1A, HNF4A, HNRNPD, HOXA4, HPGDS, HRAS, HRH1, HRH2, HSP90B1, HSPA1A, HSPA5, HSPB1, HTR1A, HTR2C, HTR3A, HTR4, HTR7, ICAM1, ID2, IDO1, IDO2, IFNA2, IFNAR1, IFNB1,
IFNG, IGF1, IGF2, IGFBP3, IGH, IKBKB, IKBKG, IL10, IL12A, IL12B, IL13, IL15, IL17RD, IL18, IL1A, IL1B, IL1R1, IL1RN, IL2, IL22, IL23A, IL27, IL33R, IL3RA, IL4,
IL5, IL6, INO80B, INS, IRAK1, IRAK2, IRAK4, IREB2, IRF1, IRF2, IRF3, IRS1, ITGAL, ITGAM, ITGAX, ITGB2, IZUMO1R, JAK2, JUN, JUNB, JUND, KCNJ8, KCNK7, KDM5A, KITLG,
KRAS, KRR1, LAMP1, LAMP2, LBP, LCN2, LDHC, LDLR, LEP, LHB, LIMA1, LINGO2, LIPC, LPAR1, LPAR2, LPAR3, LPIN1, LRRC56, LTA, LTB, LTF, LY96, MAP2K1, MAP2K2, MAP2K3,
MAP2K4, MAP2K6, MAP3K11, MAP3K14, MAP3K5, MAP3K8, MAPK1, MAPK10, MAPK14, MAPK3, MAPK8, MAPK9, MAPKAPK2, MAPKAPK3, MARCO, MB, MERTK, MIF, MKNK1, MME, MMP1, MMP13, MMP2, MMP3, MMP9,
MPO, MSR1, MST1, MST1R, MTOR, MUC5AC, MYD88, MYL2, MYL9, MYLK, MYOF, NAMPT, NCF1, NCF2, NFAT5, NFE2L2, NFKB1, NFKB2, NFKBIA, NFKBIB, NFKBIE, NGF, NHLH1, NLRP3, NOP16,
NOS1, NOS2, NOS3, NOTCH1, NOX1, NPPA, NPPB, NR1H2, NR1H3, NR1H4, NTRK2, NUCLEOLIN, OCLN, OGT, OLR1, OSCAR, P2RX4, P2RX7, P2RY6, PARG, PARK7, PARP1, PAX2, PAX5, PCNA,
PCNX3, PCYOX1L, PDE4A, PDE6G, PDGFB, PDIA2, PDK1, PDPK1, PDZD2, PF4, PGM2, PI3, PKD1L2, PLA2G2A, PLA2G4A, PLA2G6, PLA2G7, PLAA, PLSCR1, PML, POLDIP3, POMC, PPARA, PPARD, PPARG,
PPARGC1A, PPBP, PPP2CA, PRDM1, PRDX3, PRDX6, PRICKLE2, PRKCA, PRKCD, PRKCE, PRKCZ, PRMT1, PRMT2, PROC, PTCH1, PTGDR, PTGES, PTGES2, PTGS1, PTGS2, PTK2, PTPN6, PYCARD, QSOX1, RAB27A,
RAC1, RAC2, RAF1, RARA, RASSF7, REL, RELA, RELB, REN, RETN, RHOA, RPS6, RRP7A, RXRA, RXRB, RXRG, RYR1, S1PR1, S1PR2, S1PR3, SAA1, SAA2, SCARB1, SDC1, SELE,
SELENOP, SELL, SELP, SERHL, SERPINB2, SERPINB9, SERPINE1, SESN2, SFTPA1, SFTPB, SFTPC, SFTPD, SGPP2, SHH, SIGIRR, SIRPA, SIRT1, SIX3, SLC11A2, SLC2A1, SLC30A1, SLC30A4, SLC30A6, SLC38A9, SLC39A10,
SLC39A14, SLC39A6, SLC6A19, SMAD1, SMAD3, SNAI1, SNCA, SOD1, SOD2, SP1, SPHK1, SPP1, SRC, SREBF1, SRMS, SRXN1, SST, SSTR4, STAR, STAT1, STAT3, STAT4, SYK, SYP, TAC1,
TACR1, TAF5L, TBK1, TBXAS1, TCF4, TEAD2, TEDDM1, TEX264, TF, TFRC, TGFB1, TGFB2, TGFB3, TGFBR2, TH, THPO, THRA, THRB, TICAM1, TIMP1, TJP1, TJP2, TLR2, TLR4, TNF,
TNFAIP3, TNFRSF11B, TNFRSF1A, TNFRSF1B, TNFSF11, TNFSF18, TP53, TPST2, TRAF6, TRIO, TRPV1, TXN, TXN2, UBAC2, UBE2L6, UCN, UCP2, USP3, VAV1, VCAM1, VDR, VEGFA, VWF, WBP1, WSCD1,
XBP1, XIAP, YWHAQ, ZC3H12A, ZFP36, ZMYND8, ZSCAN22

Link: http://ctdbase.org/detail.go?type=chem&acc=D008070
